microRNA set: RNA polymerase III complex (GO:0005666)
Species: Mus musculus
Database: miEAA, GO Annotations indirect mature

microRNAs (47):
mmu-miR-7a-5p, mmu-miR-127-3p, mmu-miR-1195, mmu-miR-129-1-3p, mmu-miR-298-5p, mmu-miR-378a-3p, mmu-miR-15a-5p, mmu-miR-3082-5p, mmu-miR-804, mmu-miR-3064-5p, mmu-miR-717, mmu-miR-2136, mmu-miR-5106, mmu-miR-1954, mmu-miR-3097-3p, mmu-miR-3085-3p, mmu-miR-17-5p, mmu-miR-3473d, mmu-miR-3089-5p, mmu-miR-223-3p, mmu-miR-149-5p, mmu-miR-3087-3p, mmu-miR-453, mmu-miR-346-5p, mmu-miR-3971,
mmu-miR-340-5p, mmu-miR-1199-5p, mmu-miR-7b-5p, mmu-miR-706, mmu-miR-9-5p, mmu-miR-3066-5p, mmu-miR-759, mmu-miR-434-3p, mmu-miR-876-5p, mmu-miR-466g, mmu-miR-5135, mmu-miR-665-3p, mmu-miR-129-2-3p, mmu-miR-541-5p, mmu-miR-3075-5p, mmu-miR-5046, mmu-miR-3470b, mmu-miR-329-3p, mmu-miR-362-3p, mmu-miR-674-5p, mmu-miR-760-5p, mmu-miR-709
